# PMC2904914__F2

Organism: Homo sapiens
Source: Harmonizome dataset PFOCR Pathway Figure Associations 2023
Set type: pathway

Glial cell line-derived neurotrophic factor can signal through a Ras-induced pathway in SSCs (Pathway Figure Optical Character Recognition, )

Genes (7):
- ATF1 (activating transcription factor 1)
- CDK2 (cyclin dependent kinase 2)
- CREB1 (cAMP responsive element binding protein 1)
- GDNF (glial cell derived neurotrophic factor)
- GFRA1 (GDNF family receptor alpha 1)
- GRB2 (growth factor receptor bound protein 2)
- RET (ret proto-oncogene)

Study: PMC2904914
Link: https://pfocr.wikipathways.org/figures/PMC2904914__F2.html
